Disease: Lafora disease
Species: Homo sapiens
Database: GenCC gene-disease validity submissions
Identifier: MONDO:0009697

Genes (2):
- EPM2A (EPM2A glucan phosphatase, laforin): definitive (autosomal recessive, ClinGen) PMID:9771710 PMID:9931343; strong (autosomal recessive, Genomics England PanelApp); strong (autosomal recessive, Labcorp Genetics (formerly Invitae)) PMID:9771710 PMID:17389303; supportive (autosomal recessive, Orphanet) PMID:20301563 PMID:22047982; 1 more
- NHLRC1 (NHL repeat containing E3 ubiquitin protein ligase 1): definitive (autosomal recessive, Ambry Genetics); definitive (autosomal recessive, ClinGen) PMID:12958597 PMID:15781812; strong (autosomal recessive, Genomics England PanelApp); strong (autosomal recessive, Labcorp Genetics (formerly Invitae)) PMID:15781812 PMID:17389303; 1 more
